protein retention in ER lumen
Arabidopsis thaliana, Gene Ontology annotations

The retention in the endoplasmic reticulum (ER) lumen of soluble resident proteins. Sorting receptors retrieve proteins with ER localization signals, such as KDEL and HDEL sequences or some transmembrane domains, that have escaped to the cis-Golgi network and return them to the ER. Abnormally folded proteins and unassembled subunits are also selectively retained in the ER.

Identifier: GO:0006621
Parent terms: is a maintenance of protein localization in endoplasmic reticulum
Aspect: biological process
Evidence codes: IBA biological aspect of ancestor; IEA electronic annotation

Genes annotated directly (2):
- ERD2: involved in, IEA; IBA
- ERD2B (endoplasmic reticulum retention defective 2B): involved in, IEA; IBA

Genes annotated directly: involved in, IEA (5):
- AT3G25160 (ER lumen protein retaining receptor family protein)
- AT2G21190 (ER lumen protein retaining receptor family protein)
- AT1G75760 (ER lumen protein retaining receptor family protein)
- AT4G38790 (ER lumen protein retaining receptor family protein)
- AT1G19970 (ER lumen protein retaining receptor family protein)

Genes annotated directly: involved in, IBA (5):
OS9 ATRER1C1 RER1B AT2G18240 ATRER1A
